# positive regulation of MAPK cascade (GO:0043410)

Organism: Mus musculus
Source: miEAA, GO Annotations indirect mature

microRNAs (259):
mmu-let-7b-5p, mmu-let-7e-5p, mmu-let-7i-5p, mmu-miR-105, mmu-miR-106a-5p, mmu-miR-106b-5p, mmu-miR-10a-5p, mmu-miR-10b-5p, mmu-miR-1187, mmu-miR-1192, mmu-miR-1195, mmu-miR-1198-5p, mmu-miR-1199-5p, mmu-miR-122-5p, mmu-miR-124-3p, mmu-miR-124-5p, mmu-miR-1251-5p, mmu-miR-125a-5p, mmu-miR-125b-5p, mmu-miR-1264-3p, mmu-miR-126a-3p, mmu-miR-128-3p, mmu-miR-129-1-3p, mmu-miR-129-2-3p, mmu-miR-129-5p,
mmu-miR-1306-5p, mmu-miR-130a-3p, mmu-miR-130b-3p, mmu-miR-133a-3p, mmu-miR-134-5p, mmu-miR-135a-5p, mmu-miR-136-5p, mmu-miR-138-5p, mmu-miR-140-5p, mmu-miR-141-3p, mmu-miR-142a-3p, mmu-miR-143-3p, mmu-miR-145a-5p, mmu-miR-146a-5p, mmu-miR-148a-3p, mmu-miR-149-5p, mmu-miR-150-5p, mmu-miR-155-5p, mmu-miR-15a-5p, mmu-miR-16-5p, mmu-miR-17-3p, mmu-miR-17-5p, mmu-miR-181a-5p, mmu-miR-181b-5p, mmu-miR-182-5p,
mmu-miR-1843a-5p, mmu-miR-185-5p, mmu-miR-1896, mmu-miR-1897-3p, mmu-miR-1897-5p, mmu-miR-18a-5p, mmu-miR-18b-5p, mmu-miR-1904, mmu-miR-190a-5p, mmu-miR-1930-5p, mmu-miR-193b-3p, mmu-miR-194-5p, mmu-miR-1943-5p, mmu-miR-1953, mmu-miR-1955-3p, mmu-miR-1968-5p, mmu-miR-1971, mmu-miR-1981-5p, mmu-miR-199a-5p, mmu-miR-19a-3p, mmu-miR-19b-3p, mmu-miR-1a-3p, mmu-miR-200a-3p, mmu-miR-200b-3p, mmu-miR-200c-3p,
mmu-miR-201-5p, mmu-miR-203-5p, mmu-miR-204-5p, mmu-miR-205-5p, mmu-miR-20a-5p, mmu-miR-20b-5p, mmu-miR-212-3p, mmu-miR-2139, mmu-miR-216a-5p, mmu-miR-216b-5p, mmu-miR-21a-5p, mmu-miR-221-3p, mmu-miR-222-3p, mmu-miR-223-3p, mmu-miR-24-3p, mmu-miR-26a-5p, mmu-miR-27a-3p, mmu-miR-27b-3p, mmu-miR-290a-5p, mmu-miR-291a-3p, mmu-miR-291b-3p, mmu-miR-292a-5p, mmu-miR-294-3p, mmu-miR-295-3p, mmu-miR-296-3p,
mmu-miR-297a-5p, mmu-miR-297b-3p, mmu-miR-298-5p, mmu-miR-29a-3p, mmu-miR-29b-3p, mmu-miR-29c-3p, mmu-miR-301a-3p, mmu-miR-301b-3p, mmu-miR-302a-3p, mmu-miR-302b-3p, mmu-miR-302d-3p, mmu-miR-3057-3p, mmu-miR-3064-5p, mmu-miR-3065-5p, mmu-miR-3070-2-3p, mmu-miR-3070-3p, mmu-miR-3081-3p, mmu-miR-3082-5p, mmu-miR-3085-3p, mmu-miR-3087-3p, mmu-miR-3088-3p, mmu-miR-3089-5p, mmu-miR-3090-3p, mmu-miR-3090-5p, mmu-miR-3098-3p,
mmu-miR-3099-3p, mmu-miR-30a-5p, mmu-miR-30b-5p, mmu-miR-30c-5p, mmu-miR-30d-5p, mmu-miR-30e-5p, mmu-miR-31-5p, mmu-miR-3100-5p, mmu-miR-3102-5p, mmu-miR-3108-5p, mmu-miR-3110-5p, mmu-miR-323-5p, mmu-miR-324-3p, mmu-miR-326-3p, mmu-miR-329-3p, mmu-miR-330-5p, mmu-miR-338-3p, mmu-miR-339-5p, mmu-miR-340-5p, mmu-miR-342-3p, mmu-miR-343, mmu-miR-344d-3p, mmu-miR-344e-3p, mmu-miR-346-3p, mmu-miR-346-5p,
mmu-miR-3470b, mmu-miR-3473a, mmu-miR-3473c, mmu-miR-3475-3p, mmu-miR-34b-5p, mmu-miR-351-5p, mmu-miR-3572-3p, mmu-miR-362-3p, mmu-miR-362-5p, mmu-miR-375-3p, mmu-miR-376c-3p, mmu-miR-377-3p, mmu-miR-378b, mmu-miR-381-3p, mmu-miR-384-3p, mmu-miR-384-5p, mmu-miR-3971, mmu-miR-410-3p, mmu-miR-410-5p, mmu-miR-425-5p, mmu-miR-429-3p, mmu-miR-433-3p, mmu-miR-434-3p, mmu-miR-448-3p, mmu-miR-450b-3p,
mmu-miR-455-3p, mmu-miR-465a-5p, mmu-miR-465b-5p, mmu-miR-465c-5p, mmu-miR-466a-3p, mmu-miR-466a-5p, mmu-miR-466b-3p, mmu-miR-466c-3p, mmu-miR-466d-3p, mmu-miR-466d-5p, mmu-miR-466e-3p, mmu-miR-466e-5p, mmu-miR-466f, mmu-miR-466f-3p, mmu-miR-466f-5p, mmu-miR-466h-5p, mmu-miR-466i-3p, mmu-miR-466i-5p, mmu-miR-466j, mmu-miR-466k, mmu-miR-466l-3p, mmu-miR-466l-5p, mmu-miR-466m-5p, mmu-miR-466n-5p, mmu-miR-466p-3p,
mmu-miR-466p-5p, mmu-miR-466q, mmu-miR-467f, mmu-miR-467g, mmu-miR-494-3p, mmu-miR-495-3p, mmu-miR-499-5p, mmu-miR-501-5p, mmu-miR-503-5p, mmu-miR-505-5p, mmu-miR-5101, mmu-miR-511-3p, mmu-miR-5113, mmu-miR-5114, mmu-miR-5125, mmu-miR-5127, mmu-miR-5128, mmu-miR-5133, mmu-miR-5135, mmu-miR-532-3p, mmu-miR-539-3p, mmu-miR-539-5p, mmu-miR-541-5p, mmu-miR-542-3p, mmu-miR-544-3p,
mmu-miR-582-5p, mmu-miR-590-5p, mmu-miR-615-5p, mmu-miR-664-3p, mmu-miR-669b-5p, mmu-miR-669f-3p, mmu-miR-669i, mmu-miR-669j, mmu-miR-669m-5p, mmu-miR-670-5p, mmu-miR-680, mmu-miR-686, mmu-miR-687, mmu-miR-690, mmu-miR-703, mmu-miR-706, mmu-miR-709, mmu-miR-712-5p, mmu-miR-721, mmu-miR-741-3p, mmu-miR-743a-3p, mmu-miR-743b-3p, mmu-miR-758-3p, mmu-miR-760-3p, mmu-miR-7b-5p,
mmu-miR-871-5p, mmu-miR-875-3p, mmu-miR-882, mmu-miR-883a-3p, mmu-miR-883b-3p, mmu-miR-9-5p, mmu-miR-93-5p, mmu-miR-96-3p, mmu-miR-98-5p
